# Enlarged kidney

Organism: Homo sapiens
Source: DisGeNET, all sources
Class: Finding

Score 0.1 to 0.3 (27):
CDKN1C, CPT2, FAH, FANCB, GPC4, G6PC1, SLC37A4, GPC3, IGF2, KCNQ1, PIK3CA, PKD1, PKHD1, SAA1, ZIC3, KCNQ1OT1, CILK1, NPHP3, INVS, SLC29A3, DYNC2H1, PALB2, BMPER, ANKS6, H19,
NEK8, H19-ICR

UMLS: C0542518
